Organism: Homo sapiens
Source: Harmonizome dataset GO Biological Process Annotations 2023
Set type: biological process
Association: gene-biological process associations from curated gene annotations
Measurement: association by literature curation

Genes (18):
- TGFBR3 (transforming growth factor beta receptor 3)
- ZFPM1 (zinc finger protein, FOG family member 1)
- TBX1 (T-box transcription factor 1)
- MYLK2 (myosin light chain kinase 2)
- PROX1 (prospero homeobox 1)
- ANKRD1 (ankyrin repeat domain 1)
- TTN (titin)
- EFEMP2 (EGF-like fibulin extracellular matrix protein 2)
- HEY2 (hes related family bHLH transcription factor with YRPW motif 2)
- NOTCH1 (notch receptor 1)
- TCAP (titin-cap)
- MYL11 (myosin light chain 11)
- NKX2-5 (NK2 homeobox 5)
- ACTC1 (actin alpha cardiac muscle 1)
- BMP2 (bone morphogenetic protein 2)
- TBX20 (T-box transcription factor 20)
- MYLK (myosin light chain kinase)
- BMP4 (bone morphogenetic protein 4)

Gene set: muscle tissue morphogenesis
The process in which the anatomical structures of muscle tissue are generated and organized. Muscle tissue consists of a set of cells that are part of an organ and carry out a contractive function. (Gene Ontology, GO_0060415)
Link: http://amigo.geneontology.org/amigo/term/GO_0060415
